Organism: Homo sapiens
Source: Probes & Drugs

Targets (6):
- MOGS (mannosyl-oligosaccharide glucosidase): biochemical pActivity 4.87
- ALDH1A1 (aldehyde dehydrogenase 1 family member A1): biochemical pActivity 4.65
- TMEM201 (transmembrane protein 201): biochemical pActivity 4.42
- GAA (alpha glucosidase): biochemical pActivity 4.8
- AMY1A (amylase alpha 1A): biochemical pActivity 6.0
- MAL12: biochemical pActivity 4.39

Compound: acarbose
